# embryonic leading edge cell primordium

Organism: Drosophila melanogaster
Source: FlyBase phenotype annotations (phenotypic class, or the anatomical structure affected)

Genes whose perturbation gives this phenotype (1):
- wg (wingless): wg<l-17> PMID:15226252

Identifier: FBbt:00005475
Parent terms: is a dorsal ectoderm derivative; is a multicellular structure; part of late extended germ band embryo; part of dorsal closure embryo
